GO term: glutathione-disulfide reductase (NADPH) activity
Species: Escherichia coli K-12
Database: Gene Ontology annotations
Description: Catalysis of the reaction: 2 glutathione + NADP+ = glutathione disulfide + NADPH + H+.
Identifier: GO:0004362
Synonyms: glutathione reductase activity; glutathione-disulfide reductase (NADP) activity; glutathione-disulfide reductase activity; glutathione-disulphide reductase activity
Parent terms: is a glutathione disulfide oxidoreductase activity; is a antioxidant activity; is a oxidoreductase activity, acting on a sulfur group of donors, NAD(P) as acceptor
Aspect: molecular function
Evidence codes: IBA biological aspect of ancestor; IDA direct assay; IEA electronic annotation

Genes annotated directly (1):
- gor (glutathione reductase (NADPH)): enables, IDA PMID:6393625; IEA; IBA
